Organism: Homo sapiens
Source: miEAA, Published cell specific mature

microRNAs (6):
- hsa-miR-6750-3p
- hsa-miR-3065-5p
- hsa-miR-1287-5p
- hsa-miR-3910
- hsa-miR-6784-3p
- hsa-miR-6737-3p

microRNA set: Epithelial cell of amnion
